Organism: Homo sapiens
Source: Harmonizome dataset Pathway Commons Protein-Protein Interactions
Set type: interacting protein
Association: protein-protein associations from low-throughput or high-throughput protein-protein interaction data
Measurement: association by data aggregation

Genes (9):
BCAN, BGN, CSPG4, CSPG5, DCN, ELAVL1, NCAN, UBC, VCAN

Gene list: CHST3
carbohydrate (chondroitin 6) sulfotransferase 3. This gene encodes an enzyme which catalyzes the sulfation of chondroitin, a proteoglycan found in the extracellular matrix and most cells which is involved in cell migration and differentiation. Mutations in this gene are associated with spondylepiphyseal dysplasia and humerospinal dysostosis. [provided by RefSeq, Mar 2009] (NCBI Entrez Gene Database, 9469)
Link: http://www.ncbi.nlm.nih.gov/gene/9469
